# complement component C3a receptor activity

Organism: Bos taurus
Source: Gene Ontology annotations
Aspect: molecular function
Evidence codes: IEA electronic annotation

Combining with the C3a product of the complement cascade and transmitting the signal from one side of the membrane to the other to initiate a change in cell activity.

Genes annotated directly (1):
- C3AR1 (complement C3a receptor 1): enables, IEA

Identifier: GO:0004876
Parent terms: is a complement receptor activity
